GO term: production of molecular mediator involved in inflammatory response
Species: Homo sapiens
Database: Gene Ontology annotations
Description: The synthesis or release of any molecular mediator of the inflammatory response following an inflammatory stimulus, resulting in an increase in its intracellular or extracellular levels.
Identifier: GO:0002532
Parent terms: is a multicellular organismal process; part of inflammatory response
Child terms with annotated genes: histamine production involved in inflammatory response (4); serotonin production involved in inflammatory response (3); arachidonate metabolite production involved in inflammatory response (2)
Aspect: biological process
Evidence codes: IDA direct assay; IEA electronic annotation; TAS traceable author statement

Genes annotated directly (5):
- ADAM17 (ADAM metallopeptidase domain 17): involved in, IEA
- CD36 (CD36 molecule (CD36 blood group)): involved in, TAS PMID:29111364
- CD83 (CD83 molecule): involved in, IEA
- CHIA (chitinase acidic): involved in, IDA PMID:18824549
- IL4R (interleukin 4 receptor): involved in, IEA

Further genes annotated to more specific terms (8):
- BTK (Bruton tyrosine kinase)
- SNAP23 (synaptosome associated protein 23)
- SYK (spleen associated tyrosine kinase)
- SLC18A2 (solute carrier family 18 member A2)
- CAMP (cathelicidin antimicrobial peptide)
- FCER1G (Fc epsilon receptor Ig)
- LYN (LYN proto-oncogene, Src family tyrosine kinase)
- FADS2 (fatty acid desaturase 2)
